heterocyclic compound binding
Xenopus tropicalis, Gene Ontology annotations

Binding to heterocyclic compound.

Identifier: GO:1901363
Parent terms: is a small molecule binding
Child terms with annotated genes: nucleotide binding (2057); nucleoside binding (3); nucleobase binding (2); folic acid binding (3); vitamin E binding (1); biotin binding (3); thiamine binding (1); thiamine pyrophosphate binding (7); L-ascorbic acid binding (21); cobalamin binding (4); serotonin binding (7); vitamin B6 binding (43); coenzyme A binding (1); acyl-CoA binding (13); riboflavin binding (2)
Aspect: molecular function
Further genes annotated only to more specific terms: 2160
Evidence codes: IEA electronic annotation

Genes annotated directly (1):
- aprt (adenine phosphoribosyltransferase): enables, IEA
